Organism: Homo sapiens
Source: miEAA, miRTarBase mature

microRNAs (169):
hsa-miR-106a-5p, hsa-miR-106b-5p, hsa-miR-1206, hsa-miR-1227-3p, hsa-miR-122b-3p, hsa-miR-1236-5p, hsa-miR-1255a, hsa-miR-1255b-5p, hsa-miR-1265, hsa-miR-1273h-5p, hsa-miR-1287-5p, hsa-miR-129-5p, hsa-miR-1295a, hsa-miR-135b-3p, hsa-miR-143-3p, hsa-miR-143-5p, hsa-miR-150-5p, hsa-miR-17-5p, hsa-miR-181c-3p, hsa-miR-183-3p, hsa-miR-185-5p, hsa-miR-186-3p, hsa-miR-192-5p, hsa-miR-1976, hsa-miR-20a-5p,
hsa-miR-20b-5p, hsa-miR-21-3p, hsa-miR-2116-3p, hsa-miR-215-5p, hsa-miR-24-3p, hsa-miR-25-5p, hsa-miR-302a-3p, hsa-miR-302b-3p, hsa-miR-302c-3p, hsa-miR-302d-3p, hsa-miR-302e, hsa-miR-302f, hsa-miR-30b-3p, hsa-miR-3120-3p, hsa-miR-3121-5p, hsa-miR-3125, hsa-miR-3130-3p, hsa-miR-3174, hsa-miR-3192-5p, hsa-miR-339-5p, hsa-miR-340-3p, hsa-miR-3605-5p, hsa-miR-3622b-5p, hsa-miR-3664-5p, hsa-miR-3674,
hsa-miR-3689a-3p, hsa-miR-3689b-3p, hsa-miR-3689c, hsa-miR-372-3p, hsa-miR-373-3p, hsa-miR-377-5p, hsa-miR-378a-5p, hsa-miR-3914, hsa-miR-3916, hsa-miR-3977, hsa-miR-3978, hsa-miR-4252, hsa-miR-4269, hsa-miR-4272, hsa-miR-4275, hsa-miR-4279, hsa-miR-4284, hsa-miR-4306, hsa-miR-4324, hsa-miR-4433b-5p, hsa-miR-4436a, hsa-miR-4438, hsa-miR-4445-3p, hsa-miR-4452, hsa-miR-4491,
hsa-miR-4496, hsa-miR-4531, hsa-miR-455-3p, hsa-miR-4639-3p, hsa-miR-4644, hsa-miR-4646-3p, hsa-miR-4657, hsa-miR-4684-5p, hsa-miR-4708-5p, hsa-miR-4722-3p, hsa-miR-4742-5p, hsa-miR-4762-3p, hsa-miR-4764-5p, hsa-miR-4765, hsa-miR-4766-5p, hsa-miR-4770, hsa-miR-4785, hsa-miR-4789-5p, hsa-miR-4793-3p, hsa-miR-4802-3p, hsa-miR-490-3p, hsa-miR-490-5p, hsa-miR-5000-3p, hsa-miR-506-5p, hsa-miR-5093,
hsa-miR-513b-5p, hsa-miR-5192, hsa-miR-519d-3p, hsa-miR-520a-3p, hsa-miR-520b-3p, hsa-miR-520c-3p, hsa-miR-520d-3p, hsa-miR-520e-3p, hsa-miR-520g-3p, hsa-miR-520h, hsa-miR-526b-3p, hsa-miR-539-5p, hsa-miR-544a, hsa-miR-544b, hsa-miR-548aj-5p, hsa-miR-548c-3p, hsa-miR-548f-5p, hsa-miR-548g-5p, hsa-miR-548p, hsa-miR-548x-5p, hsa-miR-5586-3p, hsa-miR-5693, hsa-miR-583, hsa-miR-6086, hsa-miR-6088,
hsa-miR-6124, hsa-miR-615-5p, hsa-miR-640, hsa-miR-6499-3p, hsa-miR-6505-5p, hsa-miR-6512-5p, hsa-miR-6516-3p, hsa-miR-6516-5p, hsa-miR-658, hsa-miR-660-3p, hsa-miR-6715b-5p, hsa-miR-6727-3p, hsa-miR-6744-5p, hsa-miR-6747-3p, hsa-miR-6759-3p, hsa-miR-6776-5p, hsa-miR-6778-3p, hsa-miR-6779-5p, hsa-miR-6780a-5p, hsa-miR-6791-3p, hsa-miR-6794-3p, hsa-miR-6806-5p, hsa-miR-6809-5p, hsa-miR-6827-3p, hsa-miR-6829-3p,
hsa-miR-6859-5p, hsa-miR-6869-5p, hsa-miR-6890-5p, hsa-miR-7151-3p, hsa-miR-7153-3p, hsa-miR-759, hsa-miR-764, hsa-miR-7704, hsa-miR-7845-5p, hsa-miR-7847-3p, hsa-miR-7851-3p, hsa-miR-7977, hsa-miR-8055, hsa-miR-8070, hsa-miR-8083, hsa-miR-8084, hsa-miR-891b, hsa-miR-92b-5p, hsa-miR-93-5p

microRNA set: FAM241A
